Organism: Homo sapiens
Source: ChEA3 tissue library, circulatory
Content: genes co-expressed with the factor in samples of this tissue

Co-expressed genes (300):
ZMIZ1 PRR12 ATN1 DVL3 SRCAP LTBP3 SETD1B RERE MGRN1 MLXIP ZFAND3 BCL9L POM121 MLLT1 CIC MEF2D PRRC2A EHD2 DLGAP4 TIMP2 SYVN1 BRPF3 PTPN23 POM121C PACS1
TNRC18 ARHGAP23 SYNPO TMEM127 CREB3L2 PRKACA FHIP2B BGN KMT2B SEC16A RAVER1 CHERP PIP5K1C TNPO2 MAML1 TMEM214 NCOR2 FBRS WIZ SETD1A LARP1 FOXP4 ATXN2L BAHCC1 NFIC
SUFU ULK1 SRRM2 PIAS3 SAMD4B EP400 FHL3 GNA12 SCAF1 TGFB1 CCDC92 GLIS2 FAM120A ATP13A1 NAA60 MARK4 ACTN4 BCL9 ZMIZ2 MTSS2 BCORL1 MBD6 ZNF827 MNT RFX1
PSKH1 CNOT3 ANKRD11 HNRNPUL2-BSCL2 CSNK1D SMG7 GORASP2 ZNF275 MED15 ZBTB4 RIN3 CREBBP STX16 RPRD2 DAP UBQLN2 MRTFA RGP1 ADGRA2 RP11-384K6.6 ERF WDTC1 GTPBP1 PRMT2IP TECPR2
TRIM62 MAPK7 SLC38A12 BAHD1 AHDC1 SYNGAP1 FOXC2 PNPLA2 ZNF592 SORBS3 AC138969.4 HGSNAT CARM1 CAMTA2 CCDC97 ACVR1 KDM2A PCGF2 NCKAP5L SRP68 TCF7L1 RARA MARK2 KSR1 MAP2K5
MARVELD1 BET1L NFIX MAP2K7 EPN2 KCND1 ZBTB7A CRTC1 RP11-2C24.9 ZNF865 UBAP2L RIPOR1 PHF12 SELENON CYB5R3 UPF1 CLIP3 ASAP1 SF1 CHAMP1 DENND4B SCAMP4 SYMPK SAP130 BMP1
RTL6 RNF44 BRD3 PCBP1 TBC1D10B BAZ2A CPSF7 SPPL2B PML GSK3A PKD1P1 TRAM2 BICRA ZSWIM4 PRRC2B CRAMP1 ARID1A PHF2 ZER1 ZSWIM8 CC2D1A PPP6R1 PLPPR2 PPP1R9B CLPTM1
ABHD4 PRCC PCNX3 RAB11B PLAGL2 MN1 ZNF503 TTYH3 OSBP ZNF362 EPN1 ZBTB12 MYD88 NR2F2 KMT2D KHSRP PRKCSH FGFRL1 RUSF1 GBF1 DCAF5 ARHGAP17 HCFC1 FBXL7 SIDT2
NPRL3 BRD4 ZYX GRINA ZNF319 LTBP2 SH3GL1 HM13 HNRNPUL1 ABCC1 FGD1 SCAMP2 TLE3 RUSC2 RAI1 SREBF2 MMP2 FOXJ2 SLC9A1 UBP1 ZNRF2P2 PPARD SLC35A4 AFAP1 MIDN
ENTREP3 ATP6V0C SEC63 HDAC7 POLR2A DOT1L SLC35C1 MBTPS2 RRBP1 INF2 RPL28 BAG6 ATG9A GPR107 SMARCA4 TM9SF4 CASKIN2 AP3D1 PRAF2 EPB41L1 AGPAT3 SRPRA EPS15L1 SALL2 SP2
ZCCHC14 NOMO3 BCL3 CASC3 TBC1D20 TRIM8 GRIN2D CTDNEP1 NPR2 CTIF NACC1 COG1 TNFRSF1A ZNF629 ILRUN BACE1 TSC2 ZBED3 ZBTB45 TERF2 ARHGEF17 NDST1 LRRC41 RP11-958N24.1 SMG6
FAM193A FKRP KDELR1 LASP1 MED25 NCOA6 GLI3 MYO9B ZC3H3 SRF FBRSL1 FAM234A PDLIM7 CMIP LRCH4 NR1D1 ZNF142 SEC61A1 NUCB1 LTBR ATF7 PCDHB4 INPPL1 IVD PLBD2

Transcription factor: SKI (SKI proto-oncogene)
